microRNA set: peptidyl-lysine oxidation
Species: Mus musculus
Database: miEAA, miRPathDB GO Biological process mature

microRNAs (1):
- mmu-miR-501-5p
